Macaca mulatta: curated Gene Ontology annotations (part 2 of 8)
Source: UniProt-GOA
Evidence codes: EXP inferred from experiment; IDA direct assay; IEP expression pattern; IMP mutant phenotype; IPI physical interaction; ISS sequence or structural similarity; NAS non-traceable author statement; TAS traceable author statement

melanosome (cellular component, GO:0042470)
- FLOT1: located in, ISS
- ATP6V1G2 (V-type proton ATPase subunit G 2): located in, ISS

membrane (cellular component, GO:0016020)
- RPE65 (Retinoid isomerohydrolase): located in, ISS
- APP: located in, ISS
- TGFBR1 (TGF-beta receptor type-1): located in, ISS
- DEFB1: located in, ISS
- FMO2 (Dimethylaniline monooxygenase [N-oxide-forming] 2): located in, ISS
- KCNJ2: located in, ISS
- TLR2: located in, ISS
- SNCA: located in, ISS
- Q8HXZ1: located in, ISS
- REN: located in, ISS
- NLRP3: located in, ISS; is active in, ISS
- CFTR: located in, ISS
- SNAP25: located in, ISS
- NR0B1: located in, ISS
- MLC1: located in, ISS
- GNA11 (Guanine nucleotide-binding protein subunit alpha): located in, ISS (part of retina; part of pineal body)

membrane raft (cellular component, GO:0045121)
- FAS (Tumor necrosis factor receptor superfamily member 6): located in, ISS
- SULF1: located in, ISS
- SLC6A4: located in, ISS
- TLR2: located in, ISS
- PLSCR1: located in, ISS
- ABCG2: located in, ISS
- FLOT1: located in, ISS
- CXADR: located in, ISS
- CD209 (CD209 antigen): located in, ISS
- HYAL2: located in, ISS
- ADGRG1: located in, ISS
- MLC1: located in, ISS
- PRNP: colocalizes with, ISS

microtubule (cellular component, GO:0005874)
- GAS2L2: colocalizes with, ISS
- GAS2L1: colocalizes with, ISS

microvesicle (cellular component, GO:1990742)
- DEFB1: located in, ISS

microvillus (cellular component, GO:0005902)
- HYAL2: located in, ISS

midbody (cellular component, GO:0030496)
- TTC28: located in, IDA PMID:23036704
- FLCN: colocalizes with, ISS
- PLK1 (Serine/threonine-protein kinase PLK): located in, IDA PMID:23036704
- PKP4: colocalizes with, ISS

mitochondrial inner membrane (cellular component, GO:0005743)
- COX5A (Cytochrome c oxidase subunit 5A, mitochondrial): located in, ISS
- CYP1A1: located in, ISS
- MT-CO2 (Cytochrome c oxidase subunit 2): located in, ISS
- COXFA4 (Cytochrome c oxidase subunit FA4): located in, ISS
- MT-ND4L (NADH-ubiquinone oxidoreductase chain 4L): located in, ISS
- MT-CYB (Cytochrome b): located in, ISS
- CYP2E1: located in, ISS

mitochondrial matrix (cellular component, GO:0005759)
- TRMT5 (tRNA (guanine(37)-N(1))-methyltransferase): located in, ISS
- NGB (Neuroglobin): located in, ISS
- TP53: located in, ISS

mitochondrial membrane (cellular component, GO:0031966)
- GPER1: located in, ISS
- ABCG2: located in, ISS

mitochondrial outer membrane (cellular component, GO:0005741)
- FUNDC2 (FUN14 domain-containing protein 2): located in, ISS

mitochondrial permeability transition pore complex (cellular component, GO:0005757)
- BAX: part of, ISS

mitochondrial small ribosomal subunit (cellular component, GO:0005763)
- MRPS18B (Small ribosomal subunit protein mS40): part of, ISS

mitochondrion (cellular component, GO:0005739)
- BAX: located in, ISS
- TUSC3 (Tumor suppressor candidate 3): located in, ISS
- DNM1L: located in, ISS
- SIRT5: located in, ISS
- NLRP3: located in, ISS
- KHDC3L: located in, ISS
- SELENOW (Selenoprotein W): located in, NAS PMID:9873075
- SOD1: located in, ISS
- MRPS18B: located in, ISS
- MT-CO2: located in, ISS
- GSTP1: located in, ISS
- TAFAZZIN (Tafazzin): located in, ISS
- TP53: located in, ISS
- 6-16 (Putative 6-16 protein): located in, ISS

mitotic spindle (cellular component, GO:0072686)
- TTC28: located in, IDA PMID:23036704
- PKP4: located in, ISS
- TBL1Y (Transducin (Beta)-like 1Y-linked): located in, ISS

mitotic spindle midzone (cellular component, GO:1990023)
- TTC28: located in, IDA PMID:23036704

mitotic spindle pole (cellular component, GO:0097431)
- TTC28: located in, IDA PMID:23036704

motile cilium (cellular component, GO:0031514)
- TAS2R43 (Taste receptor type 2 member 43): located in, ISS

multivesicular body, internal vesicle (cellular component, GO:0097487)
- APOE: located in, ISS

myelin sheath (cellular component, GO:0043209)
- PRXL2B: located in, ISS (part of oligodendrocyte) PMID:18006499

myosin filament (cellular component, GO:0032982)
- ACTG2: located in, ISS

neuromuscular junction (cellular component, GO:0031594)
- SPOCK1: located in, ISS
- F2R (Proteinase-activated receptor 1): located in, ISS
- LRP4: located in, ISS (part of myotube)

neuron projection (cellular component, GO:0043005)
- CXADR: located in, ISS
- IQGAP1: located in, ISS

neuron projection terminus (cellular component, GO:0044306)
- MME: located in, ISS

neuronal cell body (cellular component, GO:0043025)
- HPN: located in, ISS
- SOD1: located in, ISS
- APOD: located in, ISS
- LRP4: located in, ISS

neuronal dense core vesicle (cellular component, GO:0098992)
- NPY: located in, ISS

node of Ranvier (cellular component, GO:0033268)
- SPOCK1: located in, ISS

non-motile cilium (cellular component, GO:0097730)
- AHI1: located in, ISS

nuclear chromosome (cellular component, GO:0000228)
- HMGA2: located in, ISS

nuclear envelope (cellular component, GO:0005635)
- GPER1: located in, ISS
- TYRO3: located in, ISS
- ALOX5AP (Arachidonate 5-lipoxygenase-activating protein): located in, ISS
- NRM (Nurim): located in, ISS

nuclear inner membrane (cellular component, GO:0005637)
- NRM: located in, ISS

nuclear membrane (cellular component, GO:0031965)
- HPN: colocalizes with, ISS
- EGFR: located in, ISS
- MACO1 (Macoilin): located in, ISS
- ALOX5AP: located in, ISS

nuclear periphery (cellular component, GO:0034399)
- MSX1 (Homeobox protein MSX-1): is active in, ISS

nuclear speck (cellular component, GO:0016607)
- SRY: located in, ISS

nucleolus (cellular component, GO:0005730)
- PLSCR1: located in, ISS
- PML: located in, ISS
- MED1: located in, ISS
- ANG: located in, ISS
- STAT1: located in, ISS
- MYC: located in, ISS
- TP53: located in, ISS

nucleoplasm (cellular component, GO:0005654)
- PML: located in, ISS
- MYC: located in, ISS

nucleosome (cellular component, GO:0000786)
- TNP2: part of, ISS

nucleus (cellular component, GO:0005634)
- STK4: located in, ISS
- OAS1: located in, ISS
- IL1A: located in, ISS
- TRIM5: located in, EXP PMID:17156811
- TFAP2B (Transcription factor AP-2 C-terminal domain-containing protein): located in, ISS
- TGFB1: located in, ISS
- BAX: located in, ISS
- TFE3: located in, ISS
- POU1F1 (Pituitary-specific positive transcription factor 1): located in, ISS
- NRF1 (Nuclear respiratory factor 1 NLS/DNA-binding dimerisation domain-containing protein): located in, ISS
- MAGI2: located in, ISS
- ANGEL1: located in, ISS
- PPARGC1A (Peroxisome proliferator-activated receptor gamma coactivator 1-alpha): located in, ISS
- FLCN: located in, ISS
- AIF1: located in, ISS
- IRF2BPL (Probable E3 ubiquitin-protein ligase IRF2BPL): located in, IDA (part of neuron; part of arcuate nucleus of hypothalamus) PMID:17627301
- ACTR6 (Actin-related protein 6): located in, ISS
- PPARG: located in, ISS
- FOXN1 (Fork-head domain-containing protein): is active in, EXP PMID:9108066
- PROX1 (Prospero domain-containing protein): located in, ISS
- APOBEC3G: located in, ISS
- ESR1 (Estrogen receptor): located in, ISS
- MDC1: located in, ISS
- HNRNPA1 (Heterogeneous nuclear ribonucleoprotein A1): located in, ISS
- SNCA: located in, ISS
- FUNDC2: located in, ISS
- NPAS3 (Neuronal PAS domain-containing protein 3): located in, ISS
- HSPB8: located in, ISS
- MED1: located in, ISS
- GPER1: located in, ISS
- NFKBIL1 (NF-kappa-B inhibitor-like protein 1): located in, ISS
- NLRP3: located in, ISS
- PPP1R10: located in, ISS
- SOX9 (Transcription factor SOX-9): located in, ISS
- PELP1: located in, ISS
- MSX1: located in, ISS
- BRCA1: located in, ISS
- CXADR: located in, ISS
- CFTR: located in, ISS
- AR: located in, ISS
- CCND1: located in, ISS
- NR1I3: located in, ISS
- ZNHIT3: located in, ISS
- TYRO3: located in, ISS
- KHDC3L: located in, ISS
- ANG: located in, ISS; is active in, ISS
- TCF19 (Transcription factor 19): located in, ISS
- KIR1D: located in, ISS
- TNP2: located in, ISS
- STAT1: located in, ISS
- NKX3-1 (Homeobox protein Nkx-3.1): located in, ISS
- HMGA2: located in, ISS
- SOD1: located in, ISS
- MYC: located in, ISS
- AKR1C1: located in, ISS
- PPIA: located in, ISS
- NR0B1: located in, ISS
- PRM2: located in, ISS
- MYD88: located in, ISS
- EGFR: located in, ISS
- TRIM15: located in, ISS
- GSTP1: located in, ISS
- PDE2A3: located in, ISS
- MT1E: located in, ISS
- SRY: located in, ISS
- TP53: located in, ISS
- MT1G: located in, ISS
- CRYAA: located in, ISS
- HMGB2: located in, ISS
- FASLG (Tumor necrosis factor ligand superfamily member 6): located in, ISS
- TRAF6: located in, ISS
- ESR2 (Estrogen receptor beta): located in, ISS
- PTGIS: located in, ISS

oligosaccharyltransferase complex (cellular component, GO:0008250)
- STT3B (Dolichyl-diphosphooligosaccharide--protein glycosyltransferase subunit STT3B): part of, ISS
- STT3A (Dolichyl-diphosphooligosaccharide--protein glycosyltransferase subunit STT3A): part of, ISS

outer dense plaque of desmosome (cellular component, GO:0090636)
- ACTN1: located in, ISS
- VCL: located in, ISS

perikaryon (cellular component, GO:0043204)
- APP: located in, ISS
- OPRM1: located in, ISS

perinuclear region of cytoplasm (cellular component, GO:0048471)
- EIF4E: located in, ISS
- AANAT: located in, ISS
- KCNS1 (Delayed-rectifier potassium channel regulatory subunit KCNS1): located in, ISS
- MAGI2: located in, ISS
- ANGEL1: located in, ISS
- PKP4: located in, ISS
- GPER1: located in, ISS
- APM1: located in, ISS
- HYAL2: located in, ISS
- PDE2A3: located in, ISS
- APOD: located in, ISS
- CD34: located in, ISS
- MLC1: located in, ISS
- BDNF: located in, ISS

peroxisome (cellular component, GO:0005777)
- NUDT7 (Peroxisomal coenzyme A diphosphatase NUDT7): located in, ISS

phagocytic cup (cellular component, GO:0001891)
- AIF1: located in, ISS

photoreceptor inner segment (cellular component, GO:0001917)
- SPTBN2 (Spectrin beta chain): located in, IDA PMID:23704327
- SNAP25: located in, ISS

photoreceptor outer segment (cellular component, GO:0001750)
- GNA11: located in, ISS (part of retina)

plasma membrane (cellular component, GO:0005886)
- FAS: located in, ISS
- RHCG: located in, ISS
- NCR3 (Natural cytotoxicity triggering receptor 3): located in, ISS
- CCRL2 (C-C chemokine receptor-like 2): located in, ISS
- ICAM1 (Intercellular adhesion molecule 1): located in, ISS
- CMKLR2 (Chemerin-like receptor 2): located in, ISS
- C5AR1: located in, ISS
- APP: located in, ISS
- DRD1: located in, ISS
- CD226 (CD226 antigen): located in, ISS
- KCNS1: located in, ISS
- SLC6A4: located in, ISS
- MAGI2: located in, ISS
- DPEP1: located in, ISS
- FLCN: located in, ISS
- NLGN4X: located in, ISS
- PRSS12: located in, ISS
- KCNJ2: located in, ISS
- OXTR (Oxytocin receptor): located in, ISS
- ACTG1: located in, ISS
- CCR1 (C-C chemokine receptor type 1): located in, ISS
- CCR2 (C-C chemokine receptor type 2): located in, ISS
- NLGN3: located in, ISS
- IGF2R (Cation-independent mannose-6-phosphate receptor): located in, ISS
- GPR15 (G protein-coupled receptor 15): located in, ISS
- APLNR (Apelin receptor): located in, ISS
- NKG2A (NKG2-A/NKG2-B type II integral membrane protein): located in, ISS
- FPR3 (N-formyl peptide receptor 3): located in, ISS
- MME: located in, ISS
- RHBG: located in, ISS
- PLSCR1: located in, ISS
- PXN: located in, ISS
- PKP4: located in, ISS
- FPR2 (N-formyl peptide receptor 2): located in, ISS
- GPER1: located in, ISS
- MYO1B: located in, ISS
- TYROBP: located in, ISS
- GHR: located in, ISS
- MRGPRX2 (Mas-related G protein-coupled receptor member X2): located in, ISS
- MTMR1: located in, ISS
- ABCG2: located in, ISS
- UTS2R (Urotensin-2 receptor): located in, ISS
- RHAG (Ammonium transporter Rh type A): located in, ISS
- KCNK2 (Potassium channel domain-containing protein): located in, ISS
- SELL (L-selectin): located in, ISS
- BDKRB1 (B1 bradykinin receptor): located in, ISS
- LOC705671: located in, ISS
- DSTYK: located in, ISS
- SPTBN2: located in, IDA PMID:23704327
- THY1: located in, ISS
- CD40LG: located in, ISS
- FLOT1: located in, ISS
- CXADR: located in, ISS
- CFTR: located in, ISS
- HPN: located in, ISS
- MC1R (Melanocyte-stimulating hormone receptor): located in, ISS
- ADRB1: located in, ISS
- FPR1 (N-formyl peptide receptor 1): located in, ISS
- GJB2: located in, ISS
- HTR2A: located in, ISS
- CRHR1 (Corticotropin-releasing hormone receptor 1): located in, ISS
- SLC22A6: located in, ISS
- CLEC7A (C-type lectin domain family 7 member A): located in, ISS
- ADRB2: located in, ISS
- CD151 (CD151 antigen): located in, ISS
- F2R: located in, ISS
- SOD1: colocalizes with, ISS
- TAAR1: located in, ISS
- HYAL2: located in, ISS
- OPRM1: located in, ISS
- PLCG2 (1-phosphatidylinositol 4,5-bisphosphate phosphodiesterase gamma): located in, ISS
- PRKCA (Protein kinase C alpha type): located in, ISS
- CCR8 (C-C chemokine receptor type 8): located in, ISS
- SNAP25: located in, ISS
- PLA2R1 (C-type lectin domain-containing protein): located in, ISS
- IGF1R (Tyrosine-protein kinase receptor): located in, ISS
- INSR: located in, ISS
- VAMP2: located in, ISS
- CD4 (T-cell surface glycoprotein CD4): located in, ISS
- EGFR: located in, ISS
- ADGRG1: located in, ISS
- KLRC2 (NKG2-C type II integral membrane protein): located in, ISS
- NTRK2 (Tyrosine-protein kinase receptor): located in, TAS
- PDE2A3: located in, ISS
- VCL: located in, ISS
- MCHR1 (Melanin-concentrating hormone receptor 1): located in, ISS
- RAMP2: colocalizes with, ISS
- FCGR3A: located in, EXP PMID:33208458; located in, ISS
- CHRNA7: located in, ISS
- CD34: located in, ISS
- CXCR4: located in, ISS
- MAPT: located in, ISS
- MLC1: located in, ISS
- KLRD1 (Natural killer cells antigen CD94): located in, ISS
- NPSR1 (Neuropeptide S receptor): located in, ISS
- CCR5: located in, ISS
- FASLG: located in, ISS
- KCNMA1 (Calcium-activated potassium channel subunit alpha-1): located in, ISS
- PRNP: located in, ISS
- TACSTD1: located in, ISS
- GABRB2: located in, ISS
- ADGRE2: located in, ISS

plasma membrane raft (cellular component, GO:0044853)
- LRP4: located in, ISS

pore complex (cellular component, GO:0046930)
- BAX: part of, ISS

postsynapse (cellular component, GO:0098794)
- PAK1 (non-specific serine/threonine protein kinase): is active in, IDA (part of neocortex) PMID:12012157; is active in, IDA (part of hippocampal formation) PMID:12012157
- ARHGEF2: is active in, IDA (part of glutamatergic synapse; part of neocortex) PMID:18399541
- RGS12 (Regulator of G-protein signaling 12): is active in, IDA PMID:16819986
- RGS14 (Regulator of G-protein signaling 14): is active in, IDA PMID:16819986
- PSEN1: is active in, IDA (part of glutamatergic synapse; part of brain) PMID:9045726; is active in, IDA PMID:9045726

postsynaptic cytosol (cellular component, GO:0099524)
- RGS4 (Regulator of G-protein signaling 4): is active in, IDA (part of cerebral cortex) PMID:19153107

postsynaptic density (cellular component, GO:0014069)
- MAGI2: located in, ISS
- GPER1: located in, ISS
- RELN (Reelin): is active in, IDA (part of cerebral cortex) PMID:10725376
- PPP1R9B (Neurabin-2): is active in, IDA (part of neocortex) PMID:14694533
- PPP1R9A (Neurabin-1): is active in, IDA (part of neocortex) PMID:15217898
- LRP4: located in, ISS (part of forebrain)

postsynaptic density membrane (cellular component, GO:0098839)
- NLGN4X: located in, ISS
- CHRNA7: is active in, IDA (part of glutamatergic synapse; part of neocortex) PMID:23818597; is active in, EXP (part of glutamatergic synapse; part of neocortex) PMID:23818597

postsynaptic membrane (cellular component, GO:0045211)
- GPER1: is active in, IDA (part of glutamatergic synapse; part of neocortex) PMID:26941383
- KCNQ2: is active in, IDA (part of glutamatergic synapse; part of cerebral cortex) PMID:32197063
- KCNQ5: is active in, IDA (part of glutamatergic synapse; part of cerebral cortex) PMID:32197063
- GABBR1: is active in, IDA (part of globus pallidus) PMID:15749345
- F2R: located in, ISS
- CHRM1: is active in, IDA (part of glutamatergic synapse; part of cerebral cortex) PMID:32197063; is active in, IDA (part of GABA-ergic synapse; part of cerebral cortex) PMID:32197063
- KCNQ3: is active in, IDA (part of glutamatergic synapse; part of cerebral cortex) PMID:32197063
- CHRNA7: located in, ISS
- GABRB2: located in, ISS

postsynaptic specialization membrane (cellular component, GO:0099634)
- GABBR1: is active in, IDA (part of GABA-ergic synapse; part of globus pallidus) PMID:15749345
- GABRB2: located in, ISS

presynapse (cellular component, GO:0098793)
- CALY (Calcyon neuron specific vesicular protein): is active in, IDA (part of neocortex) PMID:16595675
- RGS4: is active in, IDA (part of cerebral cortex) PMID:19153107
- HTR2A: located in, ISS
- PPP1R9A: is active in, IDA (part of neocortex) PMID:15217898
- CNR1 (Cannabinoid receptor 1): located in, ISS

presynaptic active zone (cellular component, GO:0048786)
- GPER1: located in, ISS

presynaptic active zone membrane (cellular component, GO:0048787)
- CHRM2: is active in, IDA (part of glutamatergic synapse; part of cerebral cortex) PMID:8389473
- GABBR1: is active in, IDA (part of glutamatergic synapse; part of globus pallidus) PMID:15749345

presynaptic membrane (cellular component, GO:0042734)
- DRD5 (D(1B) dopamine receptor): is active in, IDA (part of globus pallidus) PMID:19750130; is active in, IDA (part of basal ganglion) PMID:19750130
- GPER1: located in, ISS; is active in, IDA (part of glutamatergic synapse; part of neocortex) PMID:26941383
- PDE2A3: located in, ISS
- CHRNA7: is active in, IDA (part of cholinergic synapse; part of neocortex) PMID:23818597; is active in, EXP (part of cholinergic synapse; part of neocortex) PMID:23818597

protein-DNA complex (cellular component, GO:0032993)
- HMGA2: part of, ISS

protein-containing complex (cellular component, GO:0032991)
- PPM1F: part of, ISS
- PPIB (Peptidyl-prolyl cis-trans isomerase): part of, ISS
- ALB (Albumin): part of, ISS
- CRTAP (Cartilage-associated protein): part of, ISS
- SOX9: part of, ISS
- KIR1D: part of, ISS
- SOD1: part of, ISS

pseudopodium (cellular component, GO:0031143)
- F2RL1 (G-protein coupled receptors family 1 profile domain-containing protein): located in, ISS

recycling endosome (cellular component, GO:0055037)
- APP: located in, ISS
- GPER1: located in, ISS
- MLC1: located in, ISS

recycling endosome membrane (cellular component, GO:0055038)
- CFTR: located in, ISS

respiratory chain complex I (cellular component, GO:0045271)
- MT-ND4L: part of, ISS

respiratory chain complex IV (cellular component, GO:0045277)
- MT-CO2: part of, ISS
- COXFA4: part of, ISS

ribonucleoprotein complex (cellular component, GO:1990904)
- APOBEC3G: part of, ISS
- HNRNPA1: part of, ISS

ribosome (cellular component, GO:0005840)
- NR0B1: located in, ISS

ripoptosome (cellular component, GO:0097342)
- RIPK1 (Receptor-interacting serine/threonine-protein kinase 1): part of, ISS
- FADD (FAS-associated death domain protein): part of, ISS

rough endoplasmic reticulum (cellular component, GO:0005791)
- PTGDS: located in, ISS
- TLOC1 (Translocation protein SEC62): located in, ISS

rough endoplasmic reticulum membrane (cellular component, GO:0030867)
- MACO1: located in, ISS

ruffle membrane (cellular component, GO:0032587)
- AIF1: colocalizes with, ISS

sarcolemma (cellular component, GO:0042383)
- ACTN1: located in, ISS

sarcoplasm (cellular component, GO:0016528)
- SPOCK1: located in, ISS

secretory granule (cellular component, GO:0030141)
- KIR1D: located in, ISS

senescence-associated heterochromatin focus (cellular component, GO:0035985)
- HMGA2: located in, ISS

signaling receptor complex (cellular component, GO:0043235)
- ADRB3 (Beta-3 adrenergic receptor): part of, ISS
- RAMP2: part of, ISS

site of double-strand break (cellular component, GO:0035861)
- MDC1: is active in, ISS

slit diaphragm (cellular component, GO:0036057)
- MAGI2: located in, ISS

smooth endoplasmic reticulum (cellular component, GO:0005790)
- PSEN1: is active in, IDA (part of postsynapse) PMID:9045726; is active in, IDA (part of postsynapse; part of glutamatergic synapse; part of brain) PMID:9045726

smooth muscle dense body (cellular component, GO:0030486)
- ACTN1: located in, ISS

spectrin-associated cytoskeleton (cellular component, GO:0014731)
- RHBG: located in, ISS

sperm flagellum (cellular component, GO:0036126)
- TEKT3: located in, ISS

sperm midpiece (cellular component, GO:0097225)
- DEFB1: located in, ISS

spindle midzone (cellular component, GO:0051233)
- PKP4: located in, ISS

spindle pole (cellular component, GO:0000922)
- PKP4: located in, ISS

spliceosomal complex (cellular component, GO:0005681)
- TFIP11: part of, ISS

stress fiber (cellular component, GO:0001725)
- NEBL: located in, ISS
- ACTN1: located in, ISS
- GAS2L2: colocalizes with, ISS
- PXN: located in, ISS
- GAS2L1: colocalizes with, ISS

synapse (cellular component, GO:0045202)
- SLC6A4: located in, ISS
- MAGI2: located in, ISS
- NLGN4X: located in, ISS
- NLGN3: located in, ISS
- MME: located in, ISS
- SNCA: located in, ISS

synaptic membrane (cellular component, GO:0097060)
- LRP4: located in, ISS

synaptic vesicle (cellular component, GO:0008021)
- MME: located in, ISS

terminal web (cellular component, GO:1990357)
- ACTN1: located in, ISS
- VCL: located in, ISS

trans-Golgi network (cellular component, GO:0005802)
- OPTN: located in, ISS
- GPER1: located in, ISS

transcription repressor complex (cellular component, GO:0017053)
- TBL1Y: part of, ISS

vacuolar proton-transporting V-type ATPase, V1 domain (cellular component, GO:0000221)
- ATP6V1G2: part of, ISS

very-low-density lipoprotein particle (cellular component, GO:0034361)
- APOE: part of, ISS

vesicle (cellular component, GO:0031982)
- CAMP: located in, ISS
- IBSP: located in, ISS
- VAMP2: located in, ISS

voltage-gated potassium channel complex (cellular component, GO:0008076)
- KCNS1: part of, ISS
- VAMP2: colocalizes with, ISS

zonula adherens (cellular component, GO:0005915)
- ACTN1: located in, ISS
- VCL: located in, ISS

'de novo' GDP-L-fucose biosynthetic process (biological process, GO:0042351)
- GMDS (GDP-mannose 4,6 dehydratase): involved in, ISS

ATP biosynthetic process (biological process, GO:0006754)
- TGFB1: involved in, ISS

AV node cell to bundle of His cell communication (biological process, GO:0086067)
- CXADR: involved in, ISS

B cell apoptotic process (biological process, GO:0001783)
- BAX: involved in, ISS

B cell chemotaxis (biological process, GO:0035754)
- GAS6: involved in, ISS

B cell proliferation (biological process, GO:0042100)
- CD40LG: involved in, ISS

CD8-positive, gamma-delta intraepithelial T cell differentiation (biological process, GO:0002305)
- NKG2A: involved in, ISS

CDP-diacylglycerol biosynthetic process (biological process, GO:0016024)
- CDS1: involved in, ISS

CXCL12-activated CXCR4 signaling pathway (biological process, GO:0038160)
- CXCR4: involved in, ISS

DNA cytosine deamination (biological process, GO:0070383)
- APOBEC3H: involved in, IDA PMID:16571802

DNA damage response (biological process, GO:0006974)
- CCND1: involved in, ISS
- NKX3-1: involved in, ISS
- MYC: involved in, ISS
- TP53: involved in, ISS

DNA geometric change (biological process, GO:0032392)
- HMGB3 (High mobility group protein B3): involved in, ISS
- HMGB1: involved in, ISS
- HMGB2: involved in, ISS

DNA replication checkpoint signaling (biological process, GO:0000076)
- MDC1: involved in, ISS

DNA topological change (biological process, GO:0006265)
- HMGB2: involved in, ISS

ERK1 and ERK2 cascade (biological process, GO:0070371)
- SOX9: involved in, ISS
- CTSH: involved in, ISS

Fc receptor mediated inhibitory signaling pathway (biological process, GO:0002774)
- LILRB1: involved in, ISS

Fc-gamma receptor signaling pathway (biological process, GO:0038094)
- FCGR3A: involved in, ISS

G protein-coupled acetylcholine receptor signaling pathway (biological process, GO:0007213)
- CHRM1: involved in, ISS (occurs in pinealocyte)
- GNA11: involved in, ISS (occurs in pinealocyte)

G protein-coupled opioid receptor signaling pathway (biological process, GO:0038003)
- OPRM1: involved in, ISS

G protein-coupled receptor signaling pathway (biological process, GO:0007186)
- CGA: involved in, ISS
- GPR15: involved in, ISS
- CCL5 (C-C motif chemokine 5): involved in, ISS
- F2R: involved in, ISS
- AKR1C1: involved in, ISS
- CXCL10 (C-X-C motif chemokine 10): involved in, ISS

G1/S transition of mitotic cell cycle (biological process, GO:0000082)
- CCND1: involved in, ISS
- MYC: involved in, ISS

GDP-mannose metabolic process (biological process, GO:0019673)
- GMDS: involved in, ISS

Golgi ribbon formation (biological process, GO:0090161)
- OPTN: involved in, ISS

MAPK cascade (biological process, GO:0000165)
- MYC: involved in, ISS
- MOS (Proto-oncogene serine/threonine-protein kinase mos): involved in, ISS

N-terminal protein amino acid acetylation (biological process, GO:0006474)
- AANAT: involved in, ISS

NLRP3 inflammasome complex assembly (biological process, GO:0044546)
- NLRP3: involved in, ISS

Notch signaling pathway (biological process, GO:0007219)
- GMDS: involved in, ISS

RNA polymerase II promoter clearance (biological process, GO:0001111)
- PPP1R10: involved in, ISS

Rac protein signal transduction (biological process, GO:0016601)
- AIF1: involved in, ISS

Rho protein signal transduction (biological process, GO:0007266)
- ADGRG1: involved in, ISS

Rho-activating G protein-coupled receptor signaling pathway (biological process, GO:0160221)
- ADGRG1: involved in, ISS

SMAD protein signal transduction (biological process, GO:0060395)
- MAGI2: involved in, ISS

Sertoli cell differentiation (biological process, GO:0060008)
- SOX9: involved in, ISS

T cell activation involved in immune response (biological process, GO:0002286)
- F2RL1: involved in, ISS

T cell activation via T cell receptor contact with antigen bound to MHC molecule on antigen presenting cell (biological process, GO:0002291)
- TYROBP: involved in, ISS

T cell apoptotic process (biological process, GO:0070231)
- RIPK1: involved in, ISS

T cell chemotaxis (biological process, GO:0010818)
- CCL3: involved in, ISS

T cell differentiation (biological process, GO:0030217)
- LEPR (Leptin receptor): involved in, ISS
- LEP: involved in, ISS
- CD4: involved in, ISS PMID:1533274

T cell differentiation in thymus (biological process, GO:0033077)
- FADD: involved in, ISS
- RIPK3: involved in, ISS

T cell homeostasis (biological process, GO:0043029)
- FADD: involved in, ISS
- RIPK3: involved in, ISS

T cell mediated cytotoxicity (biological process, GO:0001913)
- CTSH: involved in, ISS

T cell proliferation involved in immune response (biological process, GO:0002309)
- LILRB1: involved in, ISS

T cell receptor signaling pathway (biological process, GO:0050852)
- THY1: involved in, ISS

T cell selection (biological process, GO:0045058)
- CD4: involved in, ISS PMID:9551897

T-helper 1 type immune response (biological process, GO:0042088)
- drb1: involved in, ISS

T-helper 17 cell lineage commitment (biological process, GO:0072540)
- IL6: involved in, ISS

absorption of visible light (biological process, GO:0016038)
- RHO (Rhodopsin): involved in, ISS

acetyl-CoA catabolic process (biological process, GO:0046356)
- NUDT7: involved in, ISS

acetylcholine receptor signaling pathway (biological process, GO:0095500)
- SLURP2: involved in, ISS

actin crosslink formation (biological process, GO:0051764)
- DPYSL3: involved in, ISS

actin cytoskeleton organization (biological process, GO:0030036)
- CXADR: involved in, ISS

actin filament bundle assembly (biological process, GO:0051017)
- DPYSL3: involved in, ISS
- AIF1: involved in, ISS
- MYO1B: involved in, ISS

actin filament capping (biological process, GO:0051693)
- GSN: involved in, ISS

actin filament polymerization (biological process, GO:0030041)
- AIF1: involved in, ISS
- ANG: involved in, ISS
- GSN: involved in, ISS

actin filament severing (biological process, GO:0051014)
- GSN: involved in, ISS

actin filament-based movement (biological process, GO:0030048)
- MYO1B: involved in, ISS

activation of innate immune response (biological process, GO:0002218)
- TRIM5: involved in, ISS

activation of protein kinase B activity (biological process, GO:0032148)
- PPIA: involved in, ISS
- GAS6: involved in, ISS

activation of protein kinase C activity (biological process, GO:1990051)
- LEP: involved in, ISS

activin receptor signaling pathway (biological process, GO:0032924)
- TGFBR1: involved in, ISS

adenylate cyclase-activating G protein-coupled receptor signaling pathway (biological process, GO:0007189)
- VIP (Glucagon / GIP / secretin / VIP family domain-containing protein): involved in, ISS
- GPER1: involved in, ISS
- CRHR1: involved in, ISS
- TAAR1: involved in, ISS
- CXCL10: involved in, ISS

adenylate cyclase-activating adrenergic receptor signaling pathway (biological process, GO:0071880)
- ADRB3: involved in, ISS
- ADRB1: involved in, ISS
- ADRB2: involved in, ISS

adenylate cyclase-inhibiting G protein-coupled acetylcholine receptor signaling pathway (biological process, GO:0007197)
- OPRM1: involved in, ISS
